Organism: Gallus gallus
Source: Gene Ontology annotations
Aspect: biological process
Evidence codes: IEA electronic annotation

Genes annotated directly: involved in, IEA (5):
NCAPG, SMC4, NCAPD2, SMC2, NCAPH

GO term: positive regulation of chromosome condensation
Any process that activates or increases the frequency, rate or extent of chromosome condensation.
Identifier: GO:1905821
Synonyms: positive regulation of eukaryotic chromosome condensation; positive regulation of nuclear chromosome condensation; up regulation of chromosome condensation; up regulation of eukaryotic chromosome condensation; up regulation of nuclear chromosome condensation; up-regulation of chromosome condensation
Parent terms: is a regulation of chromosome condensation; is a positive regulation of chromosome organization
Regulates: positively regulates chromosome condensation
